# KLF16 (KLF transcription factor 16)

Organism: Homo sapiens
Source: ChEA3 tissue library, urinary
Content: genes co-expressed with the factor in samples of this tissue

Co-expressed genes (300):
NCLN, ZNF668, REXO1, HSF1, GMEB2, FBXL6, SART1, DOHH, AP3D1, ZC3H3, SH3GL1, BORCS8-MEF2B, DPP9, CCDC85B, PPP6R1, NELFB, RAB35, POLRMT, AKT1S1, RPS6KA4, FZR1, PRR7, MAP2K2, SBNO2, SGTA,
VPS37C, DVL1, DDX54, ADAT3, NACC1, RNF126, TMEM250, SF3B4, HDGF, TRMT61A, ZNF787, TMUB1, ACD, FPGS, RAVER1, CANT1, CSNK1G2, DDA1, SNAPC2, SMPD4, NDOR1, MED16, MAP7D1, LMNB2, SAC3D1,
POLR2E, UBALD2, MEPCE, AP2A1, RALY, CDC34, PRKCSH, NOC4L, SIRT6, SPINDOC, SLC39A3, IRAK1, SHKBP1, TBL3, SCRIB, BOP1, LONP1, WDR18, SLC52A2, RANGAP1, SLC10A3, INTS1, ZNF296, OGFR, DCAF15,
TMEM201, RGS19, ALG3, TRAF7, TMEM184B, VARS1, IFRD2, CIZ1, SF3A2, OTX1, PSMD3, ADRM1, ATG9A, CAMK2N2, TAF6, ADISSP, FLII, RELA, MRPL4, TRABD, XAB2, ZNF408, MAP1S, STK11, TSSK6,
TELO2, DRAP1, ZNF865, CDC37, GIT1, MAF1, TEAD4, TCF3, B4GALT2, KIAA2013, COTL1, RRS1, ERCC2, GPR137, SNX8, UBQLN4, FBXW9, NSUN5, TBC1D25, CACTIN, ARMC6, KCTD5, PPAN, FAM174C, SHARPIN,
ELK1, HGH1, CHMP1A, PTBP1, MIIP, SLC38A12, DDX39A, THOP1, RUSC1, GFUS, SLC25A22, DAPK3, PRCC, MRM1, HSPBP1, DYNC2I2, ZDHHC12, KLC2, TOR2A, CTU2, ZNF579, MED26, PEX14, DNAAF5, CRTC2,
EMD, EPHA2, MEX3D, CDC20, NCKIPSD, RPUSD1, BAG6, CTDP1, TRAF2, GATAD2A, ST6GALNAC4, TEDC1, INTS5, KIFC1, TTLL12, RAD23A, DAXX, RP11-565P22.6, ARHGDIA, ZDHHC8, WDR46, PITPNM1, PCNX3, BCL2L12, LMNA,
ARHGAP39, TUBB4B, MYPOP, PLK1, CLPP, SSNA1, ABHD16B, AC002398.9, DENND4B, KEAP1, BCAR1, SLC75A1, NUP62, NCOR2, LSM14B, ATAD3A, EFHD2, SMG5, TAB1, ZNF784, PACSIN3, CDKN2A, SPATA2, SAPCD2, POMGNT2,
DUS3L, MAP2K3, QSOX2, CHERP, ADCK5, RRP9, CC2D1A, LMF2, PIGT, GRIN2D, NRM, ZNF777, SIGMAR1, SACK1D, TACC3, DPH2, RP11-321N4.5, STK40, NPRL3, ABHD17A, WRNIP1, RCE1, SCAF1, YTHDF1, KHSRP,
CTB-50L17.10, R3HDM4, RUMY3, OAZ1, ELL, CPTP, HRAS, TUBG1, PIK3R2, STRN4, CPSF1, SLC27A4, UPF1, CDCA8, CDCA4, RUVBL2, USP5, GNA11, MED25, ZFPL1, TNIP2, RECQL4, ZYX, SYDE1, GPKOW,
MED15, NFKBIL1, C19orf73, METTL13, KPTN, SNAPC4, POLRMTP1, CEP170B, PTGES2, GIPC1, EHD1, DDX49, ZSWIM9, NOC2L, CGB7, H2AX, STK32C, BYSL, UBE2J2, AXIN1, IKBKG, MYBL2, SPATA2L, POC1A, GNB2,
WIZ, RELL2, PFN1, FBXW5, INCENP, RP5-994D16.12, TOR4A, DHX38, MPV17L2, EIF4G1, TLNRD1, MOGS, REEP4, CPLANE2, SF3A1, FARSA, ZDHHC18, BCL7B, ATG2A, MCIDAS, RPL28, APEX2, STARD3, FRAT1, ATG4D
